# SIM1 (SIM bHLH transcription factor 1)

Organism: Homo sapiens
Source: ChEA3 tissue library, retina
Content: genes co-expressed with the factor in samples of this tissue

Co-expressed genes (300):
SIGLEC28P, RP11-156J23.1, OR7L1P, RBM22P1, SSTR2, OR4G1P, RP11-135M8__A.1, NTS, SSX19P, HMGN1P32, DBX1, DUXAP11, SERPINI2, SERAC1, NPFFR2, ACTRT2, RP1-188K17.2, TMEM31, OTOF, PHOX2A, GPR50, AMBN, THRB, RP1-73A14.2, GPR15,
GLRA4, HOXA1, HOXB1, IGFBPL1, TRBV4-3, RP11-290L1.6, MRPL50P1, PPP1R17, GNG8, PDE4C, ACR, SLC6A5, CABP7, TRPC5, HMGN1P33, CHRNA5, NXPH4, ELOCP20, AC062016.3, RTL4, DUTP4, SH2D3C, RP11-728C8.1, ARSF, TNXA,
RP11-746M1.2, GPR33, RP11-88I21.1, PDE11A, RFX4, ADAMTS20, RHOXF1P2, UPB1, ZNF93, MMRN2, EPHA7, TCEAL4P1, KEL, SPEM1, BTN1A1, RP11-640I15.2, CHODL, GK5, GIPR, CTD-3187F8.12, C5orf58, SEMA3G, OR7E22P, TRGV8, ONECUT3,
CD40LG, OR2T34, PAX1, OLIG1, SIGLECL1, AC079248.1, MTCYBP16, EMX2, P2RX2, CTC-250P20.1, MTND5P3, OR7E66P, XCR1, MTND4P34, RP11-78F17.3, RP11-813B8.1, ZNF430, EGR3, RPS4XP5, FFAR4, HOXC4, GRK3, PCDHA4, FAM216B, OR51G1,
HMGB1P17, COX18, SRARP, MTND1P15, MTCO2P31, OR7E99P, MTND4P22, NOS3, SHE, POU3F4, TAL1, RP11-61D1.3, PLA2G2D, RP11-44F14.1, MOBP, BTNL9, RP11-167N24.3, FAM180B, ATAD3C, BMS1P8, ERVFRD-3, MTATP6P19, KRTAP5-11, TTC6, ST13P12,
ADGRF2P, RP11-44D5.1, LIPM, OLIG3, RP11-767C4.1, MTND5P16, SERTAD4BP, SH2D4B, MYCLP1, WDR87, LRRC77P, TMCO5B, DGKK, KRABD5, KRTAP21-1, AP005901.1, RP11-47I22.4, ITIH6, DUX4, SLC17A4, TPPP2, GFI1B, CYP4F8, TAT, ZDHHC15,
LPAL2, OTOA, ADCY10, LMNTD1, HLA-DQB1, GPRASP3P1, GOLGA6L7, KIAA2012, MTCO1P51, CTD-2521M24.4, AL356289.1, TOPAZ1, MTND1P22, TAF1L, RNASE9, RPL7L1P10, RP11-386I23.1, LRRC37A5P, WFDC12, ANXA13, MTCYBP7, ZNF200, NEUROD6, TRPM8, ADGRE4P,
CD84, ACSM5P1, RP11-271K11.5, KIR3DX1, RP3-393P12.1, KIR2DL3, MTCO3P4, RP11-402K9.1, SPTA1, HLA-DQB2, IL2RG, AL049794.1, TARDBPP1, TPRXL, EPPIN, BCORP1, THAP12P9, RP11-639F1.3, CYP4F11, DNTTIP2, MTCO3P13, SPATA2P1, TMPRSS11BNL, MTND5P14, ECSCR,
SMR3B, RP11-638L3.4, BCL6B, TAC4, RP11-12D24.6, MTATP6P4, ARHGAP15, SKINT1L, CTLA4, MTCO3P7, CNR2, MROH2B, HTN3, EMX1, ZNF675, TSPY3, ZNF519P1, KCNJ5, KRTAP3-4P, NOSTRIN, RP11-169D4.4, LRRC74B, TNIP3, IGHVII-51-2, CTC-281F24.3,
COL6A5, GLIPR1L2, OFD1P12Y, RP11-15J10.8, CUX2P1, OR52J1P, SULT2A1, EFCAB11, H2ACP1, RBMY2OP, RP11-321E2.12, PRSS1, FAM197Y8, AKNAD1, OFD1P5Y, AL138479.3, SIGLEC17P, STC1, LRTM3, AC004980.9, COL28A1, MTCO3P24, NANOG, WDR93, ATP10B,
RP5-1000K24.2, OPRM1, NR5A2, DPPA4, SLC7A7, CD1E, AC009091.1, SULT1C5P, CRYBB2P1, MEIG1, OR1S2, SLCO6A1, THUMPD1, FAM181B, OR4N2, SPATA31D4, GPX6, RP11-286H14.1, IGHV3-37, NLRP11, MOSPD2, AC007274.2, RP11-5P18.3, RP11-9J18.1, MTND6P14,
CYP2C9, MTND2P4, LL22NC03-23C6.15, TRIM60P5Y, AC009313.2, TUBAP1, C9orf152, MTND4P8, CD3G, ZNF774, SALL4, C1orf210, NHSL2, PRAMEF22, MTCO3P38, PACRGL, MCM9, ADCY2, USHBP1, RP4-810F7.1, ICAM2, MAB21L4, LETM2, AC026150.6, TAMM41
